Organism: Mus musculus
Source: SMPDB, Enrichment Map gene sets
Note: members projected from human orthologs

Genes (13):
Arg1, Asl, Ass1, Cps1, Gls2, Glud1, Got2, Gpt, Otc, Slc1a4, Slc1a5, Slc25a12, Slc25a15

Pathway: Carbamoyl Phosphate Synthetase Deficiency
Identifier: SMP0000002
